Organism: Homo sapiens
Source: Enrichr library lncHUB lncRNA Co-Expression
Set type: genes whose expression correlates most with the named gene across public RNA-seq samples
Resource: https://amp.pharm.mssm.edu/lnchub/

Genes (100):
- ADAM22 (ADAM metallopeptidase domain 22)
- EPHB1 (EPH receptor B1)
- PMP2 (peripheral myelin protein 2)
- SLC25A26 (solute carrier family 25 member 26)
- DNAJC18 (DnaJ heat shock protein family (Hsp40) member C18)
- ADCYAP1R1 (ADCYAP receptor type I)
- FAM168A (family with sequence similarity 168 member A)
- ASTN1 (astrotactin 1)
- PCDHGB5 (protocadherin gamma subfamily B, 5)
- FMN2 (formin 2)
- DNER (delta/notch like EGF repeat containing)
- APC (APC regulator of Wnt signaling pathway)
- RND2 (Rho family GTPase 2)
- GRIA3 (glutamate ionotropic receptor AMPA type subunit 3)
- MAPT (microtubule associated protein tau)
- OPHN1 (oligophrenin 1)
- PCDHGB1 (protocadherin gamma subfamily B, 1)
- DSCAM (DS cell adhesion molecule)
- TCF12 (transcription factor 12)
- PCDHGA9 (protocadherin gamma subfamily A, 9)
- GPR75 (G protein-coupled receptor 75)
- NLGN2 (neuroligin 2)
- LSAMP (limbic system associated membrane protein)
- CLASP2 (cytoplasmic linker associated protein 2)
- GRIK4 (glutamate ionotropic receptor kainate type subunit 4)
- FRMPD3 (FERM and PDZ domain containing 3)
- MTCL3 (MTCL family member 3)
- NTRK2 (neurotrophic receptor tyrosine kinase 2)
- LRRTM3 (leucine rich repeat transmembrane neuronal 3)
- KCNJ10 (potassium inwardly rectifying channel subfamily J member 10)
- GPM6B (glycoprotein M6B)
- GRIA4 (glutamate ionotropic receptor AMPA type subunit 4)
- PCDHGB6 (protocadherin gamma subfamily B, 6)
- TMOD2 (tropomodulin 2)
- PCDHGC5 (protocadherin gamma subfamily C, 5)
- NRXN1 (neurexin 1)
- QKI (QKI, KH domain containing RNA binding)
- GNAO1 (G protein subunit alpha o1)
- PCDHGC3 (protocadherin gamma subfamily C, 3)
- NCAM1 (neural cell adhesion molecule 1)
- SYT11 (synaptotagmin 11)
- PCDHGB4 (protocadherin gamma subfamily B, 4)
- RFTN2 (raftlin family member 2)
- PHYHIPL (phytanoyl-CoA 2-hydroxylase interacting protein like)
- PCDHGA5 (protocadherin gamma subfamily A, 5)
- DENND5A (DENN domain containing 5A)
- CDH20 (cadherin 20)
- ADGRB3 (adhesion G protein-coupled receptor B3)
- RUFY3 (RUN and FYVE domain containing 3)
- WASF3 (WASP family member 3)
- MTSS2 (MTSS I-BAR domain containing 2)
- KCNN3 (potassium calcium-activated channel subfamily N member 3)
- PCDHGA11 (protocadherin gamma subfamily A, 11)
- PCDHGA3 (protocadherin gamma subfamily A, 3)
- PCDHGA7 (protocadherin gamma subfamily A, 7)
- ADCY2 (adenylate cyclase 2)
- SEPTIN3 (septin 3)
- SCG3 (secretogranin III)
- ZEB1 (zinc finger E-box binding homeobox 1)
- NTRK3 (neurotrophic receptor tyrosine kinase 3)
- PCDHGA6 (protocadherin gamma subfamily A, 6)
- KIF1B (kinesin family member 1B)
- LRRC4C (leucine rich repeat containing 4C)
- PCDHGA10 (protocadherin gamma subfamily A, 10)
- GPM6A (glycoprotein M6A)
- AMER2 (APC membrane recruitment protein 2)
- RBSN (rabenosyn, RAB effector)
- GRIK2 (glutamate ionotropic receptor kainate type subunit 2)
- CDH10 (cadherin 10)
- SCD5 (stearoyl-CoA desaturase 5)
- NAP1L3 (nucleosome assembly protein 1 like 3)
- DCLK2 (doublecortin like kinase 2)
- CTNND2 (catenin delta 2)
- TRIM9 (tripartite motif containing 9)
- LUZP2 (leucine zipper protein 2)
- SALL2 (spalt like transcription factor 2)
- PCDHGA1 (protocadherin gamma subfamily A, 1)
- NDRG2 (NDRG family member 2)
- APC2 (APC regulator of Wnt signaling pathway 2)
- PCDHGA8 (protocadherin gamma subfamily A, 8)
- PCDHGC4 (protocadherin gamma subfamily C, 4)
- CADM2 (cell adhesion molecule 2)
- THRA (thyroid hormone receptor alpha)
- ADGRL3 (adhesion G protein-coupled receptor L3)
- PCDHGA2 (protocadherin gamma subfamily A, 2)
- PCDHGB7 (protocadherin gamma subfamily B, 7)
- ZBTB47 (zinc finger and BTB domain containing 47)
- GALNT13 (polypeptide N-acetylgalactosaminyltransferase 13)
- PCDHGA4 (protocadherin gamma subfamily A, 4)
- GRID2 (glutamate ionotropic receptor delta type subunit 2)
- PCDHGA12 (protocadherin gamma subfamily A, 12)
- SPARCL1 (SPARC like 1)
- KCNA6 (potassium voltage-gated channel subfamily A member 6)
- GPR158 (G protein-coupled receptor 158)
- MAP2 (microtubule associated protein 2)
- NRXN2 (neurexin 2)
- PEA15 (proliferation and apoptosis adaptor protein 15)
- LRIG1 (leucine rich repeats and immunoglobulin like domains 1)
- PCDHGB3 (protocadherin gamma subfamily B, 3)
- PCDHGB2 (protocadherin gamma subfamily B, 2)

Gene set: FRMPD3-AS1
